GO term: bile acid and bile salt transport
Species: Mus musculus
Database: Gene Ontology annotations
Description: The directed movement of bile acid and bile salts into, out of or within a cell, or between cells, by means of some agent such as a transporter or pore.
Identifier: GO:0015721
Parent terms: is a lipid transport; is a monocarboxylic acid transport; is a organic hydroxy compound transport
Child terms with annotated genes: canalicular bile acid transport (6)
Aspect: biological process
Evidence codes: IBA biological aspect of ancestor; IDA direct assay; IEA electronic annotation; IMP mutant phenotype; IPI physical interaction; ISO sequence orthology; ISS sequence or structural similarity

Genes annotated directly (19):
- Abcb11 (ATP-binding cassette, sub-family B member 11): involved in, IMP PMID:11172067; IMP PMID:14570929; IMP PMID:19228692; ISS; 2 more
- Abcc2 (ATP-binding cassette, sub-family C member 2): involved in, ISS; IEA; ISO
- Abcc3 (ATP-binding cassette, sub-family C member 3): involved in, ISS; ISO
- Abcc4 (ATP-binding cassette, sub-family C member 4): involved in, ISS; IEA; ISO
- Abcd3 (ATP-binding cassette, sub-family D member 3): involved in, IMP PMID:25168382
- Arv1 (ARV1 homolog, fatty acid homeostasis modulator): acts upstream of or within, IMP PMID:29491146
- Atp8b1 (ATPase, class I, type 8B, member 1): involved in, IMP PMID:19228692
- Ceacam1 (CEA cell adhesion molecule 1): involved in, ISS; ISO
- Ceacam2 (CEA cell adhesion molecule 2): involved in, ISO
- Hnf1a (HNF1 homeobox A): acts upstream of or within, IMP PMID:11279518
- Slc10a1 (solute carrier family 10 (sodium/bile acid cotransporter family), member 1): involved in, IBA; ISO
- Slc10a2 (solute carrier family 10, member 2): involved in, IBA; ISO; IEA
- Slc10a7 (solute carrier family 10 (sodium/bile acid cotransporter family), member 7): involved in, IEA
- Slc51a (solute carrier family 51, alpha subunit): involved in, IPI with Slc51b (occurs in kidney epithelium) PMID:16317684; IDA PMID:17650074; IDA PMID:22535958; IBA
- Slc51b (solute carrier family 51, beta subunit): involved in, IPI with Slc51a (occurs in kidney epithelium) PMID:16317684; IDA PMID:17650074; IDA PMID:22535958; IEA; 1 more
- Slco1a5 (solute carrier organic anion transporter family, member 1a5): involved in, IBA; ISO
- Slco1b2 (solute carrier organic anion transporter family, member 1b2): involved in, IBA; ISO; IEA
- Slco1c1 (solute carrier organic anion transporter family, member 1c1): involved in, IBA; ISO
- Slco2b1 (solute carrier organic anion transporter family, member 2b1): involved in, ISO

Genes annotated directly: involved in, IBA (9):
- Slco1a1 (solute carrier organic anion transporter family, member 1a1)
- Slco1a8 (solute carrier organic anion transporter family, member 1a8)
- Slco1a4 (solute carrier organic anion transporter family, member 1a4)
- Slc10a5 (solute carrier family 10 (sodium/bile acid cotransporter family), member 5)
- Slc10a3 (solute carrier family 10 (sodium/bile acid cotransporter family), member 3)
- Slco1a7 (solute carrier organic anion transporter family, member 1a7)
- Slc10a4 (solute carrier family 10 (sodium/bile acid cotransporter family), member 4)
- Slco1a6 (solute carrier organic anion transporter family, member 1a6)
- Slc10a6 (solute carrier family 10 (sodium/bile acid cotransporter family), member 6)

Further genes annotated to more specific terms (3):
Aqp8 Aqp9 Mip
